Transcription factor: SIX1 (SIX homeobox 1)
Species: Homo sapiens
Database: ChEA3, Enrichr query co-occurrence library
Content: the 300 genes that most often appear with the factor in gene lists submitted for enrichment analysis

Co-occurring genes (299):
EGR1, SIX4, COL1A1, AURKB, FOXC1, CYP1B1, DLEC1, BHLHE40, FOS, IGFBP5, ID3, TWIST1, LOX, DDR2, HOOK2, IGFBP3, THBS1, CCN2, SERPINB8, NCOA3, SERPINE2, CXCL10, CDKN1A, CCN1, TNC,
OSER1, CCND1, PXDN, COL1A2, LRIG1, JUN, PLPP3, TGFBI, SFRP2, PDGFRA, FST, COL3A1, KLF4, NR2F1, VCAN, CXCL12, SGK1, DDIT4, SOX9, ID1, SNAI2, PHLDA1, DUSP6, COL5A1, EFEMP1,
WNT5A, PTP4A3, PCDHB16, FN1, NR2F2, ADM, DKK1, ID2, ATF3, SOCS3, TBX15, PRRX1, TINAGL1, COL5A2, POSTN, FZD9, RGS2, EFNB2, PRSS23, DUSP4, ACTA2, SERPINE1, LOXL2, BMP4, SFRP1,
DCN, SPARC, SULF1, IRX3, MEIS2, CTHRC1, PCDH7, LEF1, CXXC1, PTGS2, TGFB2, MT2A, MYC, GAS1, FZD2, IER3, ANKRD1, TFAP2A, CXCR4, BTG2, STC2, PITX2, TBX3, TXNIP, SIX2,
IL6, ADAMTS1, GDF15, VIM, SOX2, PGF, GJA1, EBF3, COL12A1, COL4A2, SLIT2, EMP1, ANXA1, IGFBP2, FSTL1, EPAS1, CDH11, HHAT, COL4A1, CCL2, IFITM1, SHISA2, EYA1, MSX1, LPAR1,
FOXA1, JAG1, FGFR1, MGP, DUSP12, IFIT3, NFIA, MEIS1, CITED2, SERPINF1, KLF6, CELSR1, TIMP3, LGALS3, EBF2, CCDC80, PLAU, CAV1, NRP1, FHL2, THBS2, RUNX1, PTX3, MLF2, ENC1,
IFITM3, IGF2, SOX11, ZIC2, SLC7A11, LUM, GADD45B, MN1, INHBA, NPRL3, IGFBP4, FZD7, FOSL2, FLRT2, VEGFA, PTN, SOCS2, MMP2, COL6A3, GATA3, OLFML3, PMAIP1, IFIT2, FBN1, FANCA,
PLPPR3, OSR2, PPARG, LRIG3, EGR2, CKB, MME, ADAM12, HAS2, HEY1, EBF1, VCAM1, CNTN1, VSIG2, HOOK1, PLK2, GSN, CEBPB, S100A4, CD44, HSPB1, KRT18, GATD3, PITX1, NFIB,
ANK1, IFIT1, SPRY1, GATA2, AHNAK, CCND2, ZFP36, DAB2, SMAD6, EDN1, NDRG1, TPM1, ID4, FBXO32, GREM1, SEMA3C, ERRFI1, ALDH1A2, COL6A2, BCL6, POLR2D, NUPR1, EYA4, HTRA1, FOXC2,
BGN, MFAP4, NELL2, DSP, MEF2C, SOX4, CDH2, LOXL1, PXMP2, BAMBI, JUNB, CPA4, MAFB, FOXD1, H19, PRDM1, TIMP1, CTDSP2, POPDC1, MEST, LTBP3, MGLL, IGFBP7, EGFR, SMIM29,
BMP2, ZFP36L1, PRKCSH, KCTD12, LGALSL, KLF2, CRABP2, HSPB8, ANPEP, RHOU, IRF1, TGFBR3, DPYSL3, GBP2, TNNT1, NNMT, CEBPD, HMGA2, RRM2, NR4A2, GADD45A, KLF5, CDKN2A, PAX9, CLU,
COL8A1, CFH, IRX2, FZR1, RHOB, ATP1B1, BDNF, ENPP2, LIFR, LGALS3BP, ZFHX4, LPL, GATA6, PDK4, PSAT1, IRS1, SLC40A1, TFPI, CDKN1C, RND3, SHOX2, NUAK1, CSTB, IRX5
